PPP1R3E (Homo sapiens): relations recorded in curated interaction databases

PPP1R3E interacts with HNRNPH1 (BioGRID) [PMID 26760575]; PPP1CA (IntAct/BioGRID) [PMID 22321011, 28330616]; RNF123 (BioGRID) [PMID 29676528]; SFN (IntAct/BioGRID) [PMID 36931259]; YWHAB (IntAct/BioGRID) [PMID 36931259]; YWHAE (IntAct/BioGRID) [PMID 36931259]; YWHAG (IntAct/BioGRID) [PMID 36931259]; YWHAH (IntAct/BioGRID) [PMID 36931259]; YWHAQ (IntAct/BioGRID) [PMID 36931259]; YWHAZ (IntAct/BioGRID) [PMID 36931259].